Structure: epiphyseal plate hypertrophic zone
Species: Mus musculus
Database: Alliance of Genome Resources curated wild-type expression
Identifier: EMAPA:35506
Parent terms: part of epiphyseal plate
Aspect: anatomical structure

Genes expressed here (55):
- Ano5 (anoctamin 5): (TS28, immunohistochemistry) PMID:17418107
- Asap1 (ArfGAP with SH3 domain, ankyrin repeat and PH domain1): (TS23, immunohistochemistry) PMID:31246957
- Atf6 (activating transcription factor 6): (TS23, immunohistochemistry) PMID:26374329; (TS28, immunohistochemistry) PMID:26374329; 4 more
- Bglap (bone gamma carboxyglutamate protein): (TS23, immunohistochemistry) PMID:31246957; (TS28, RNA in situ) PMID:10495271
- Bglap2 (bone gamma-carboxyglutamate protein 2): (TS23, immunohistochemistry) PMID:31246957; (TS28, RNA in situ) PMID:10495271
- Bloc1s1 (biogenesis of lysosomal organelles complex-1, subunit 1): (TS28, RT-PCR) PMID:25600960
- Bmp6 (bone morphogenetic protein 6): (TS28, RNA in situ) PMID:9486541
- Ccn2 (cellular communication network factor 2): (TS24, immunohistochemistry) PMID:18481203
- Ccn5 (cellular communication network factor 5): (TS24, immunohistochemistry) PMID:18481203
- Chrdl1 (chordin-like 1): (TS28, RNA in situ) PMID:11401399
- Col10a1 (collagen, type X, alpha 1): (TS25, immunohistochemistry) PMID:22767605; (TS26, immunohistochemistry) PMID:22318228; 23 more
- Col2a1 (collagen, type II, alpha 1): (TS24, immunohistochemistry) PMID:24735995; (TS26, RNA in situ) PMID:8952549; 2 more
- Creb3 (cAMP responsive element binding protein 3): (TS28, RT-PCR) PMID:25600960
- Creld2 (cysteine-rich with EGF-like domains 2): (TS28, RT-PCR) PMID:25600960
- Csf1 (colony stimulating factor 1 (macrophage)): (TS24, RNA in situ) PMID:9421432; (TS23, RNA in situ) PMID:9421432
- Derl3 (Der1-like domain family, member 3): (TS28, RT-PCR) PMID:25600960
- Dlk2 (delta like non-canonical Notch ligand 2): (TS24, immunohistochemistry) PMID:29057471; (TS28, immunohistochemistry) PMID:29057471; 1 more
- Dmp1 (dentin matrix protein 1): (TS28, RNA in situ) PMID:12369786
- Dmrt2 (doublesex and mab-3 related transcription factor 2): (TS23, immunohistochemistry) PMID:33707608
- Ern1 (endoplasmic reticulum to nucleus signalling 1): (TS26, immunohistochemistry) PMID:23816533
- Foxa1 (forkhead box A1): (TS27, immunohistochemistry) PMID:35398294
- Foxa2 (forkhead box A2): (TS27, immunohistochemistry) PMID:35398294
- Foxa3 (forkhead box A3): (TS27, immunohistochemistry) PMID:35398294
- Hdac4 (histone deacetylase 4): (TS26, immunohistochemistry) PMID:22318228; (TS28, immunohistochemistry) PMID:22318228; 1 more
- Hgsnat (heparan-alpha-glucosaminide N-acetyltransferase): (TS28, RT-PCR) PMID:25600960
- Hmcn1 (hemicentin 1): (TS28, immunohistochemistry) PMID:34504132
- Hpse (heparanase): (TS26, RNA in situ) PMID:18589009
- Hspa5 (heat shock protein family A (Hsp70) member 5): (TS25, RNA in situ) PMID:26370957; (TS27, RNA in situ) PMID:26370957; 3 more
- Ibsp (integrin binding sialoprotein): (TS23, immunohistochemistry) PMID:12033735; (TS23, RNA in situ) PMID:12033735
- Ift140 (intraflagellar transport 140): (TS28, immunohistochemistry) PMID:31238004
- Ihh (Indian hedgehog): (TS28, RT-PCR) PMID:25600960; (TS28, RNA in situ) PMID:10495271; 1 more
- Irx3 (Iroquois related homeobox 3): (TS23, immunohistochemistry) PMID:28059449
- Lasp1 (LIM and SH3 protein 1): (TS25, RNA in situ) PMID:19378260; (TS26, RNA in situ) PMID:19378260
- Matn4 (matrilin 4): (TS27, immunohistochemistry) PMID:11279097
- Mef2c (myocyte enhancer factor 2C): (TS23, immunohistochemistry) PMID:22318228; (TS26, immunohistochemistry) PMID:22318228
- Mmp13 (matrix metallopeptidase 13): (TS28, RNA in situ) PMID:7669731; (TS26, RNA in situ) PMID:10330183
- mt-Co2 (cytochrome c oxidase II, mitochondrial): (TS25, immunohistochemistry) PMID:25321476; (TS28, immunohistochemistry) PMID:25321476
- Myb (Myb proto-oncogene, transcription factor): (TS26, RNA in situ) PMID:25845979
- Pdgfrb (platelet derived growth factor receptor, beta polypeptide): (TS28, RT-PCR) PMID:25600960
- Rarg (retinoic acid receptor, gamma): (TS23, RNA in situ) PMID:19389355
- Runx2 (runt related transcription factor 2): (TS28, RNA in situ) PMID:10495271
- Scara3 (scavenger receptor class A, member 3): (TS28, RT-PCR) PMID:25600960
- Sik3 (SIK family kinase 3): (TS28, immunohistochemistry) PMID:22318228
- Skil (SKI-like proto-oncogene): (TS25, immunohistochemistry) PMID:22767605
- Smad1 (SMAD family member 1): (TS26, immunohistochemistry) PMID:25331953
- Smad2 (SMAD family member 2): (TS25, immunohistochemistry) PMID:22767605
- Smad3 (SMAD family member 3): (TS25, immunohistochemistry) PMID:22767605
- Snorc (secondary ossification center associated regulator of chondrocyte maturation): (TS28, immunohistochemistry) PMID:21624478
- Sox9 (SRY (sex determining region Y)-box 9): (TS23, immunohistochemistry) PMID:28059449; (TS26, RNA in situ) PMID:25446537
- Spp1 (secreted phosphoprotein 1): (TS23, immunohistochemistry) PMID:31246957; (TS23, immunohistochemistry) PMID:12033735; 1 more
- Tgfb1 (transforming growth factor, beta 1): (TS25, immunohistochemistry) PMID:22767605
- Twsg1 (twisted gastrulation BMP signaling modulator 1): (TS28, RNA in situ) PMID:16905550
- Ucma (upper zone of growth plate and cartilage matrix associated): (TS27, immunohistochemistry) PMID:18156182; (TS28, immunohistochemistry) PMID:18156182
- Xbp1 (X-box binding protein 1): (TS28, RT-PCR) PMID:25600960
- Zfp521 (zinc finger protein 521): (TS27, immunohistochemistry) PMID:19095088
